Increased Embryonic Tissue Cell Apoptosis MP:0013504
Mus musculus, Enrichr library MGI Mammalian Phenotype Level 4 2024

Set type: genes associated with a phenotype
Resource: http://www.informatics.jax.org/

Genes (100):
- Adar (adenosine deaminase, RNA-specific)
- Aifm1 (apoptosis-inducing factor, mitochondrion-associated 1)
- Amn (amnionless)
- Aurkb (aurora kinase B)
- Becn1 (beclin 1, autophagy related)
- Borcs6 (BLOC-1 related complex subunit 6)
- Brd2 (bromodomain containing 2)
- Bub1b (BUB1B, mitotic checkpoint serine/threonine kinase)
- Cdc20 (cell division cycle 20)
- CDK11A
- Cdk7 (cyclin dependent kinase 7)
- Cep135 (centrosomal protein 135)
- Chek1 (checkpoint kinase 1)
- Clpp (caseinolytic mitochondrial matrix peptidase proteolytic subunit)
- Cops5 (COP9 signalosome subunit 5)
- Cpap (centrosome assembly and centriole elongation protein)
- Creld1 (cysteine-rich with EGF-like domains 1)
- Ctcf (CCCTC-binding factor)
- Cul4b (cullin 4B)
- Dad1 (defender against cell death 1)
- Daxx (Fas death domain-associated protein)
- Ddx11 (DEAD/H box helicase 11)
- Dhx9 (DExH-box helicase 9)
- Dnaaf2 (dynein, axonemal assembly factor 2)
- Dnmt1 (DNA methyltransferase 1)
- Dot1l (DOT1 like histone lysine methyltransferase)
- Eloa (elongin A)
- Ercc6l (excision repair cross-complementing rodent repair deficiency complementation group 6 like)
- Etv2 (ets variant 2)
- Fbxl5 (F-box and leucine-rich repeat protein 5)
- Foxa2 (forkhead box A2)
- Foxi3 (forkhead box I3)
- Fxn (frataxin)
- G6pdx (glucose-6-phosphate dehydrogenase X-linked)
- Gadd45gip1 (growth arrest and DNA-damage-inducible, gamma interacting protein 1)
- Gata6 (GATA binding protein 6)
- Gclc (glutamate-cysteine ligase, catalytic subunit)
- Gdi2 (GDP dissociation inhibitor 2)
- Gng5 (G protein subunit gamma 5)
- Hand2 (heart and neural crest derivatives expressed 2)
- Hif1a (hypoxia inducible factor 1, alpha subunit)
- Hnf4a (hepatic nuclear factor 4, alpha)
- Htt (huntingtin)
- Hus1 (HUS1 checkpoint clamp component)
- Immt (inner membrane protein, mitochondrial)
- Kat2a (K(lysine) acetyltransferase 2A)
- Kat7 (K(lysine) acetyltransferase 7)
- Lama1 (laminin, alpha 1)
- Lemd3 (LEM domain containing 3)
- Mad2l1 (MAD2 mitotic arrest deficient-like 1)
- Mapk14 (mitogen-activated protein kinase 14)
- Mcm10 (minichromosome maintenance 10 replication initiation factor)
- Mdm4 (MDM4 regulator of p53)
- Meis2 (Meis homeobox 2)
- Mga (MAX gene associated)
- Mis18a (MIS18 kinetochore protein A)
- Mpi (mannose phosphate isomerase)
- Nabp2 (nucleic acid binding protein 2)
- Noc4l (NOC4 like)
- Notch2 (notch 2)
- Npm1 (nucleophosmin 1)
- Paxip1 (PAX interacting (with transcription-activation domain) protein 1)
- Polb (polymerase (DNA directed), beta)
- Pold1 (polymerase (DNA directed), delta 1, catalytic subunit)
- Pole4 (polymerase (DNA-directed), epsilon 4 (p12 subunit))
- Polr1d (polymerase (RNA) I polypeptide D)
- Prickle1 (prickle planar cell polarity protein 1)
- Ptpmt1 (protein tyrosine phosphatase, mitochondrial 1)
- Raf1 (Raf1 proto-oncogene, serine/threonine kinase)
- Rbbp4 (retinoblastoma binding protein 4, chromatin remodeling factor)
- Rbm24 (RNA binding motif protein 24)
- Rbx1 (ring-box 1)
- Rest (RE1-silencing transcription factor)
- Rev3l (REV3 like, DNA directed polymerase zeta catalytic subunit)
- Rheb (Ras homolog enriched in brain)
- Rnaseh1 (ribonuclease H1)
- Rnf7 (ring finger protein 7)
- Setd5 (SET domain containing 5)
- Slc8a1 (solute carrier family 8 (sodium/calcium exchanger), member 1)
- Slk (STE20-like kinase)
- Smg1 (SMG1 nonsense mediated mRNA decay associated PI3K related kinase)
- Spint1 (serine protease inhibitor, Kunitz type 1)
- Srrt (serrate RNA effector molecule homolog (Arabidopsis))
- Stip1 (stress-induced phosphoprotein 1)
- Suz12 (SUZ12 polycomb repressive complex 2 subunit)
- Thoc1 (THO complex 1)
- Tjp1 (tight junction protein 1)
- Tjp2 (tight junction protein 2)
- Topbp1 (topoisomerase (DNA) II binding protein 1)
- Tpt1 (tumor protein, translationally-controlled 1)
- Traip (TRAF-interacting protein)
- Tsc1 (TSC complex subunit 1)
- Ttn (titin)
- Txn2 (thioredoxin 2)
- Ubr2 (ubiquitin protein ligase E3 component n-recognin 2)
- Ubr5 (ubiquitin protein ligase E3 component n-recognin 5)
- Vegfa (vascular endothelial growth factor A)
- Wdr4 (WD repeat domain 4)
- Xrcc2 (X-ray repair complementing 2)
- Zc3h4 (zinc finger CCCH-type containing 4)
